HOXD10 (homeobox D10)
Homo sapiens, ChEA3 tissue library, osteoblast

Content: genes co-expressed with the factor in samples of this tissue

Co-expressed genes (299):
HOXD11 HOXA11 RP13-88F20.1 KB-1683C8.1 IFITM2 HOXD9 PPARG RPL36A-HNRNPH2 DKK1 EVA1C ACVRL1 SVEP1 DENND10P1 SOX13 POM121L3P ACSS1 TRNP1 CEBPD RNASEK-C17orf49 ZBTB16 TNIP2 SLC26A6 FBLN1 GPX3 ARID3A
OAF EEF1A1P10 ISL2 KMT5AP1 EDNRB GPR153 EEF1A1P4 AC234582.2 CLDN7 HOXA10 HSPA2 CILP CST3 RGCC CFD CDIPT CACNB2 HIC1 PIK3R1 MAOA TBX3 SYPL2 RP11-483K5.2 TBX4 AC069368.3
PCDH8 BTBD2 WEE1 CTD-2545G14.7 LYPD3 ACKR4 AC018738.2 TBX5 SNCAIP OXT CSF1 CLEC14A ITPKC PISD TNFSF12 SBNO2 PNMA8B GRAMD1A IQCJ-SCHIP1 SALL1 TMEM204 TMEM240 CDC20P1 CCDC102A CCDC71L
ATP8B4 IER5 TBX2 CEBPB ZBTB7A TERT HAND2 EIF4BP2 COL7A1 RP11-1035H13.3 FBLN5 PSG9 ADM ISL1 CFAP126 GRIA1 GJD3 SUCLA2P1 TPM3P8 SERPINB7 C15orf61 DMRT2 S1PR3 MYPOP MAML3
HS3ST4 HOXA13 KLF15 OLFM4 SSTR1 S1PR2 CNN2P1 PRKG2 SRPX TRHDE HOXD13 HOXD12 TLE1 EEF1A1P14 POM121L1P ADCY3 ADAM33 RP11-60C6.5 DAB1 GLRXP3 BICRA TMT1A CPXM2 PER1 GPX1P2
RIN2 HOXC11 SNX19P2 CTD-2576F9.1 EEF1A1P12 RP11-169K16.8 FOXF1 CTC-260F20.3 SIX5 F10 SOD3 PSG10P RP11-461G12.2 THRA WASH7P RPL3P2 CTD-2410N18.5 TCIM AC009065.1 RP4-576H24.4 PARP4P2 ATP5F1EP2 TNFSF13B STK11 GLUL
SCARF2 DPT THRAP3P1 HOXC13 ZNF865 CHRM2 OBSL1 RSPO4 ZNF703 SERPINH1P1 STMN2 TSPAN4 RP3-509I19.1 RASL10B NR2F6 SFRP1 C4B MYLKP1 CTA-351J1.1 ZNF536 PTGIR STK24P1 MGAT1 SH3BP2 SLC7A5P2
MARCHF10 PGM5P4 LINC02572 MEIS1 BCRP1 TBKBP1 NYNRIN SOCS1 SAFB2 YPEL3 HR RP11-78F17.3 GGT5 RPL10P3 FOXF2 TIMP4 FBXL12 EEF1A1P38 FMO4 TWIST2 GATA2 TRIP10 PCOLCE PTK2B PRR5
IFITM3 RP11-134F2.7 RP11-439L8.2 ROM1 RP11-831H9.11 AVIL OGFR CAT RAB3D TNFRSF1A CLIC6 HSP90AA6P RP11-77K12.1 PNPLA2 CTC-484M2.1 IL17RA GPSM1 NR1H3 C1QTNF4 HLA-H ZNF804A IRAK3 CHKB-CPT1B CTD-3107M8.2 GBGT1
MASP1 RPL39P5 CRTC1 RGL3 PSG4 RP11-253E3.1 CCDC69 ZNF497 SRRM3 CTF1 RP11-255B23.1 TMEM259 IRS2 HSBP1L1 TSC22D4 PTCH1 ABHD17A KLHL29 TOR4A PARP1P1 PSG11 DEF6 ATXN7L2 TNFAIP2 NUS1P1
FTH1P3 EEF1A1P1 LAMA2 RPSAP53 PDK4 RPS15P5 FAM20A CH17-478G19.2 POM121L9P MAGEC2 PITX1 ZC3H4 LDB1 KCNE3 AKR1C2 SERINC2 SYN2 MTA1 RAB4B-EGLN2 RPS7P8 PSG7 IRF2BPL MMP7 FAM167A MMD
AC104534.3 CIMAP1B SCN1A TMEM98 NR2F1 RP11-46D6.4 SIM1 HDAC7 IL1R1 EVA1B CSNK1G2 XPC ALDH1A1 GRIN2D MTCO1P2 TRIP6 LMTK3 PHF5AP1 FAM167B LPIN3 SSH2 RASL11A SNRPEP2 MAB21L1
